Ectopia of the spleen
Homo sapiens, Human Phenotype Ontology gene annotations

An abnormal (non-anatomic) location of the spleen.

Identifier: HP:0010452
Synonyms: Abnormal spleen location; Ectopic spleen
Parent terms: is a Abnormal spleen morphology

Genes with this phenotype in their diseases (1):
- ACVR2B (activin A receptor type 2B): heterotaxy, visceral, 4, autosomal (OMIM:613751, 1/3)
